# nerve growth factor production (GO:0032902)

Organism: Mus musculus
Source: miEAA, GO Annotations indirect mature

microRNAs (7):
mmu-miR-149-5p mmu-miR-190a-5p mmu-miR-19b-3p mmu-miR-3473d mmu-miR-362-5p mmu-miR-674-5p mmu-miR-9-5p
